Disease: congenital disorder of glycosylation It
Species: Saccharomyces cerevisiae S288C
Database: Alliance of Genome Resources disease annotations
Description: A congenital disorder of glycosylation I that is characterized by a wide range of clinical manifestations, most commonly presenting with bifid uvula with or without cleft palate at birth, associated with growth delay, hepatopathy with elevated aminotransferase serum levels, myopathy (including exercise-related fatigue, exercise intolerance, muscle weakness), intermittent hypoglycemia, and dilated cardiomyopathy and/or cardiac arrest, due to decreased phosphoglucomutase 1 enzyme activity and has material basis in homozygous or compound heterozygous mutation in the PGM1 gene on chromosome 1p31.
Identifier: DOID:0080570
Synonyms: CDG1T; CDG It; CDGIt; congenital disorder of glycosylation 1t; congenital disorder of glycosylation type 1T; congenital disorder of glycosylation, type IT
Parent terms: is a congenital disorder of glycosylation type I; is a autosomal recessive disease; is a glycogen storage disease
Evidence codes: IEA electronic annotation; ISS sequence or structural similarity

Associated genes (2):
- PGM2 (phosphoglucomutase PGM2): implicated via orthology, IEA based on PGM1 (Hsa) | implicated, ISS based on PGM1 (Hsa) PMID:38743592
- PGM1 (phosphoglucomutase PGM1): implicated via orthology, IEA based on PGM1 (Hsa) | implicated, ISS based on PGM1 (Hsa) PMID:38743592
